Organism: Sus scrofa
Source: Gene Ontology annotations
Aspect: biological process
Evidence codes: IEA electronic annotation

Genes annotated directly: involved in, IEA (4):
CLEC7A LBP MBL2 SYK

Further genes annotated to more specific terms (25):
- RELA (RELA proto-oncogene, NF-kB subunit)
- TLR5 (toll like receptor 5)
- MYD88 (MYD88 innate immune signal transduction adaptor)
- PIK3AP1 (phosphoinositide-3-kinase adaptor protein 1)
- TNIP3 (TNFAIP3 interacting protein 3)
- TIRAP (TIR domain containing adaptor protein)
- TBK1 (TANK binding kinase 1)
- TNIP2 (TNFAIP3 interacting protein 2)
- PRKCE (protein kinase C epsilon)
- IRAK1 (interleukin 1 receptor associated kinase 1)
- S100A14 (S100 calcium binding protein A14)
- SCIMP (SLP adaptor and CSK interacting membrane protein)
- OAS1 (2'-5'-oligoadenylate synthetase 1)
- IRAK2 (interleukin 1 receptor associated kinase 2)
- NFKBIA (NFKB inhibitor alpha)
- CHUK (component of inhibitor of nuclear factor kappa B kinase complex)
- RIPK2 (receptor interacting serine/threonine kinase 2)
- NMI (N-myc and STAT interactor)
- HMGB1 (high mobility group box 1)
- IRF3 (interferon regulatory factor 3)
- TRAF6 (TNF receptor associated factor 6)
- TLR4 (toll like receptor 4)
- RAB11FIP2 (RAB11 family interacting protein 2)
- TLR2 (toll like receptor 2)
- AP3B1 (adaptor related protein complex 3 subunit beta 1)

GO term: cell surface pattern recognition receptor signaling pathway
The series of molecular signals initiated by a ligand binding to a cell surface pattern recognition receptor (PRR). PRRs bind pathogen-associated molecular pattern (PAMPs), structures conserved among microbial species.
Identifier: GO:0002752
Synonyms: cell surface PAMP receptor signaling pathway; cell surface pathogen receptor signaling pathway; cell surface pattern recognition receptor signalling pathway; cell surface PRR signaling pathway
Parent terms: is a innate immune response activating cell surface receptor signaling pathway; is a pattern recognition receptor signaling pathway
Child terms with annotated genes: cell surface toll-like receptor signaling pathway (25)
